Ubl conjugation pathway
Homo sapiens, Human Protein Atlas

Genes (755):
BRCA1, RNF144B, TRIM8, MKRN1, SHPRH, USP39, MARCHF2, SPOP, CDC16, PDZRN3, ATG4B, CBLC, ANAPC11, DZIP3, UCHL3, MAGEF1, UBXN6, SH3RF1, NEURL3, DCAF5, USP45, TRIM38, FBXO40, UFC1, RNF212,
APPBP2, TRIM4, UBE2M, UBA2, RNF144A, RAD18, MAGED1, PRAME, TRIM17, SIAH1, KCTD6, USP26, PHF23, LZTR1, MBD6, FBXO6, TRIML2, UBOX5, RAB40C, ATG10, RNF125, EIF3F, FBXO36, DYRK2, UBR3,
UEVLD, ASB18, DNAH12, CBX4, RMND5A, RNF170, UBE2C, UBL5, UCHL1, RNF7, ASB9, USP42, KCTD17, PHF7, USP13, UBE2J1, RNFT2, FBXO45, CBLL2, DET1, CBLL1, TRIP12, ANAPC2, HERC3, CDCA3,
TRIM39, HERC1, FBXO34, COMMD7, TRIM27, RBCK1, STAMBP, UBR4, RAB40A, USP15, DDRGK1, TMEM129, DCAF1, FBXO27, ELOC, TRIM47, USP7, ANKRD9, UBE2Q1, FBXO44, TRIM59, SOCS3, KLHDC1, USP37, LNX1,
DCAF13, ANAPC13, RNF182, FBXO33, RNF112, USP17L28, ZNF451, USP17L22, BARD1, USP11, HACE1, RNF149, UBE2A, FBXL7, USP17L1, TRIM52, USP16, USP17L10, WSB1, TRPC4AP, BABAM2, RNF145, MAGEE1, UBE2I, MAP1LC3C,
NSMCE3, MAGED4B, UNKL, SOCS2, TRIM32, USP17L30, ARIH2, TRIM35, CACYBP, CBLB, UBE2F, RNF139, TRIM7, FBXL8, FBXL14, EGR2, OTUB1, MARCHF9, ASXL1, TRIM68, RANBP2, NEURL1B, USP4, SOCS7, DCAF16,
RNF34, NEURL4, RNF216, KLHDC2, DTL, UBE2G2, TRIM45, SHARPIN, NUMBL, CDC34, NEDD8, TBL1XR1, UBE2D1, DCAF15, ATXN3L, CDC26, ANAPC1, PSMD14, RNF40, TNFAIP1, ASB4, SOCS5, ATG4D, FBXL2, RAG1,
SYVN1, FZR1, RNF186, DCAF11, RBBP6, DCAF6, SOCS1, UBR1, E4F1, FBXL15, UFD1, OGT, BTBD1, USP48, UBE2QL1, SUMO2, FBXO47, DCAF10, BIRC7, HDAC6, CCNB1IP1, TRIM23, TRIM25, UBE2B, RNF135,
FEM1A, UBA5, SENP8, ARK2C, MAP1LC3B, ARMC5, TTC3, TRIM50, PELI3, OTUD1, KLHL21, TRIM33, RNF19A, RNF26, COMMD4, MTBP, RNF138, COP1, ATG7, TRAF2, MYSM1, MARCHF11, KLHDC10, UBE2G1, OTUD7B,
KCTD11, FBXO11, SPSB1, COMMD5, UBE2W, COMMD10, ATG3, DDB1, MGRN1, UBE4B, UBE2O, CDK5RAP3, TRIM72, USP33, COMMD6, TRIM28, ZYG11A, ASB3, FBXL22, ASXL2, KLHL8, FBXO42, HINT1, CUEDC2, USP14,
TRIM62, ANAPC7, USP17L3, SUGT1, DCAF17, RNF166, MED8, USP5, JOSD2, FBXW11, USP24, HUWE1, TRIM63, USP18, SENP3, FBXL13, MKRN3, OTUD6A, GMCL2, TRAF7, SPSB2, KBTBD2, KLHL12, MARCHF5, USP44,
TRIM58, TRIM56, AMBRA1, MID1, TRIM34, RFWD3, NSMCE1, TRIM22, UBE3C, KLHL17, FANCL, UBE2E3, RABGEF1, SMURF1, CUL1, TTC39B, UBR7, OTULIN, KLHL11, USP54, UBE2D2, DCAF12, MUL1, USP51, SENP5,
RHOBTB2, UBAC1, RAB40AL, USP17L20, UBE2R2, MYLIP, FBXL5, KDM2A, HECTD3, DESI2, ASB2, SENP1, MEX3C, UBE2S, UBE2V1, TRIM15, UBR2, OTUB2, RNF217, DTX4, USP9X, FBXL18, RNF25, MAGEA3, LTN1,
WWP1, MAGED4, USP34, NEURL2, KLHL3, MARCHF7, MAGEA2, UBE4A, USP17L24, RNF168, SMURF2, TRAF4, USP17L13, XIAP, HLTF, RNF10, UBE2L6, ISG15, FBXO38, PEX12, UFSP1, KCTD13, KLHL20, USP17L21, MAP1LC3A,
RNF126, FBXO10, URM1, NEURL1, USP19, MAGEB18, FBXL16, OTUD6B, BRCC3, RNF11, G2E3, KLHL22, FBXO17, CBL, RAD23B, MARCHF1, USP38, UFSP2, RBX1, SH3RF3, KCTD21, KLHDC3, USP3, PRAMEF6, KIAA1586,
USP21, ASXL3, USP46, HERC2, ZFP91, RNF2, USP17L2, UBL7, CUL3, UBE2N, PEX10, RNF111, UBA6, MKRN2, RNF38, DCUN1D2, ZNRF2, UFM1, RLIM, TRIM11, UBE2U, FBXW12, USP20, VCP, USP6,
CDC20, FBXW4, VCPIP1, FBXO4, WWP2, MIB2, FBXW5, PRPF19, SENP7, MBD5, NPLOC4, OTUD7A, DCAF4, UBE2Q2, SOCS4, OTUD3, GAN, SKP1, TBL1X, COMMD2, RNF4, UBA1, PIAS3, WSB2, PEX2,
PJA1, MARCHF10, RNF213, FBXL3, USP17L12, ZNRF3, KBTBD13, MAGEA6, MALT1, DCAF8, USP49, CAND2, MARCHF3, USP17L5, RNF130, CRBN, KLHL13, PELI2, RFFL, RNF41, CUL7, BTRC, MINDY4, RNF113A, ABRAXAS2,
FBXO21, JOSD1, COMMD9, BIRC3, USP27X, ASB5, RNF133, MAGEL2, SOCS6, SH3RF2, USP35, DTX3L, SUMO1, USP17L25, OTUD5, ZNRF1, ASB17, RNF181, UBR5, ATG4A, UBE3D, ASB11, FOXK1, FBXW7, MARCHF6,
TRAIP, FBXO22, SPSB3, FBXO2, ASB1, KBTBD7, KLHL42, STAMBPL1, BAP1, STUB1, FBXO15, USP30, FBXO16, HERC4, WDR5B, HECTD1, ALG13, UCHL5, FBXO5, MSL2, ATG4C, DCAF7, PIAS2, DCST1, NSMCE2,
MYCBP2, RNF5, TRIM41, MAEA, USP36, UBE2H, KLHL7, RNF19B, CHFR, BABAM1, FBXO28, JADE2, USP22, RNF183, USP1, AMFR, VHL, RNF128, COMMD1, MAGEC2, ELOB, USP17L11, RAB40B, FEM1B, LRRC41,
CUL5, UHRF2, CISH, USP12, RMND5B, MINDY3, UBE2D3, TRIM6, SUMO3, PIAS1, FEM1C, FBXL6, RC3H2, YOD1, CUL9, FBXO43, MIB1, BIRC6, PIAS4, ANKIB1, UBE2E1, KCMF1, RNF103, ZRANB1, CYLD,
TULP4, TRIM24, USP25, FBXO32, ITCH, DCUN1D1, UBA7, RNF152, ZC3HC1, FBXO30, NEDD4L, WDR24, UBA3, USP10, FBXO7, TRIM13, USP53, MARCHF4, KCTD10, WDTC1, NEDD4, PJA2, FBXO9, RNF123, ANAPC5,
USP43, UBE3A, KCTD9, MINDY1, MARCHF8, UBE3B, USP17L29, UBD, DTX3, RNF43, ZSWIM2, MDM2, FBXO24, CUL4A, OTUD4, KLHL25, BRAP, USP17L27, RNF114, OBI1, KLHL18, ANAPC16, HECTD2, USP17L26, KLHL36,
MID2, NHLRC1, CDC27, UBE2V2, UBE2L5, PMEPA1, RNF146, RCHY1, UBE2K, KDM2B, ERCC8, NOSIP, TRIM36, USP28, USP8, RNF6, SPOPL, TRIM37, ATXN3, ASB12, CDC23, CNOT4, FOXK2, TRIM69, ANAPC10,
MAP1LC3B2, RNF220, RNF167, RNF169, ASB13, KLHL2, IRF2BP1, RNF8, RNF20, TRIM21, CAND1, UBE2D4, FBXL17, KBTBD8, ASB10, AREL1, FBXO41, ZYG11B, USP32, PPIL2, USP17L19, RNF115, USP2, USP9Y, RNF31,
RNF13, HERC6, TRIM9, ZBED1, FBXO25, USP17L18, MAGEA2B, SENP2, RNF180, SENP6, DDB2, KLHL40, BIRC2, SAE1, TOPORS, TRIML1, TRIM16, FBXW9, LRR1, HERC5, CDKN2A, RNF157, RNF185, FBXW8, MINDY2,
ZBTB16, FBXW10, FBXL20, ZER1, TNFAIP3, RING1, PELI1, USP17L17, ASB15, ARIH1, ZFAND5, UHRF1, TRIM40, TRIM31, LRSAM1, CCDC22, KLHL9, UBE2L3, COMMD3, ATG12, ZSWIM8, PRAMEF15, FBXO3, UBE2E2, TRAF3IP2,
UBE2T, CUL2, HECW1, FBXL12, NFX1, USP31, FBXO31, USP40, KLHL15, TRIM71, ASB16, FBXO39, TRIM48, FBXL19, UBE2J2, USP29, UFL1, TRAF6, KLHL24, DTX2, ASB7, C10orf90, ATE1, DDA1, USP17L15,
SPSB4, FBXO46, TBL1Y, HECW2, CUL4B, UBE2Z, ASB8, SUMO4, TRIM5, FBXW2, TRAF3, RNF14, SIAH2, PRKN, FBXL4, USP47, RNF187, RNFT1, KLHL10, WDR48, MAGEB2, PPP1R11, FBH1, CCNF, NAE1,
ASB6, SKP2, TRIM2, KEAP1, ANAPC4
